Organism: Arabidopsis thaliana
Source: Gene Ontology annotations
Aspect: biological process
Further genes annotated only to more specific terms: 898
Evidence codes: IEA electronic annotation; IGI genetic interaction

Genes annotated directly (3):
- BPC1 (basic pentacysteine1): acts upstream of or within, IGI with BPC2, BPC4, BPC6 PMID:21435046
- BPC2 (basic pentacysteine 2): acts upstream of or within, IGI with BPC1, BPC4, BPC6 PMID:21435046
- BPC4 (basic pentacysteine 4): acts upstream of or within, IGI with BPC2, BPC1, BPC6 PMID:21435046

Genes annotated directly: involved in, IEA (17):
- AGL14 (AGAMOUS-like 14)
- AGL19 (AGAMOUS-like 19)
- AGL20 (AGAMOUS-like 20)
- AGL42 (AGAMOUS-like 42)
- AT1G49800 (uncharacterized protein)
- AT2G23270 (uncharacterized protein)
- AT4G37290 (uncharacterized protein)
- AT5G46010 (Homeodomain-like superfamily protein)
- CLF (SET domain-containing protein)
- CLV1 (Leucine-rich receptor-like protein kinase family protein)
- HB-3
- MAX2 (RNI-like superfamily protein)
- MEA (SET domain-containing protein)
- NSN1 (GTP-binding family protein)
- SWN (SET domain-containing protein)
- WOX8 (WUSCHEL related homeobox 8)
- YAB5 (plant-specific transcription factor YABBY family protein)

GO term: regulation of developmental process
Any process that modulates the frequency, rate or extent of development, the biological process whose specific outcome is the progression of a multicellular organism over time from an initial condition (e.g. a zygote, or a young adult) to a later condition (e.g. a multicellular animal or an aged adult).
Identifier: GO:0050793
Parent terms: is a regulation of biological process
Regulates: regulates developmental process
Child terms with annotated genes: regulation of meristem structural organization (21); regulation of cell fate commitment (14); regulation of anatomical structure morphogenesis (196); regulation of development, heterochronic (50); regulation of cell differentiation (70); regulation of epidermis development (2); regulation of meristem development (65); regulation of developmental growth (206); regulation of shoot system development (182); specification of plant organ number (4); negative regulation of developmental process (179); positive regulation of developmental process (152); regulation of floral organ abscission (5); regulation of leaf senescence (61); regulation of age-related resistance (1); regulation of cell fate determination (1); regulation of endosperm development (10); regulation of leaf development (27); regulation of multicellular organismal development (435); regulation of stem cell population maintenance (4); regulation of root development (102)
